# positive regulation of cell death (GO:0010942)

Organism: Caenorhabditis elegans
Source: WormEnrichr library GO Biological Process AutoRIF
Set type: genes linked to the term through PubMed papers that mention both

Genes (25):
age-1, asm-3, ced-3, ced-4, ced-9, daf-16, daf-18, daf-2, dyn-1, egl-1, egl-44, egl-46, lgg-1, lin-14, lin-32, lst-4, mec-3, rab-5, sbp-1, sem-4, toca-2, unc-38, unc-86, vps-34, wee-1.3
